Gene group: Cytosolic serine-aga transfer rnas (TRNA-C-SER-AGA)
Species: Drosophila melanogaster
Database: FlyBase gene groups
Identifier: FBgg0000446
Parent terms: subgroup of Cytosolic serine transfer rnas (TRNA-C-SER)

Members (8):
tRNA:Ser-AGA-3-2 tRNA:Ser-AGA-2-2 tRNA:Ser-AGA-1-1 tRNA:Ser-AGA-2-3 tRNA:Ser-AGA-2-5 tRNA:Ser-AGA-2-4 tRNA:Ser-AGA-2-1 tRNA:Ser-AGA-3-1
